# TG(22:6(4Z,7Z,10Z,13Z,16Z,19Z)/18:1(9Z)/22:6(4Z,7Z,10Z,13Z,16Z,19Z))

Organism: Homo sapiens
Source: Harmonizome dataset HMDB Metabolites of Enzymes
Set type: metabolite
Association: protein-metabolite associations by manual literature curation
Measurement: association by literature curation

Genes (34):
- APOA1 (apolipoprotein A1)
- APOA4 (apolipoprotein A4)
- APOA5 (apolipoprotein A5)
- APOB (apolipoprotein B)
- APOC3 (apolipoprotein C3)
- APOE (apolipoprotein E)
- CD36 (CD36 molecule (CD36 blood group))
- CEL (carboxyl ester lipase)
- CES1 (carboxylesterase 1)
- CETP (cholesteryl ester transfer protein)
- CPT1A (carnitine palmitoyltransferase 1A)
- CPT1B (carnitine palmitoyltransferase 1B)
- CPT2 (carnitine palmitoyltransferase 2)
- DGAT1 (diacylglycerol O-acyltransferase 1)
- DGAT2 (diacylglycerol O-acyltransferase 2)
- LIPA (lipase A, lysosomal acid type)
- LIPC (lipase C, hepatic type)
- LIPE (lipase E, hormone sensitive type)
- LIPF (lipase F, gastric type)
- LIPG (lipase G, endothelial type)
- LPL (lipoprotein lipase)
- MGLL (monoglyceride lipase)
- MOGAT1 (monoacylglycerol O-acyltransferase 1)
- MOGAT2 (monoacylglycerol O-acyltransferase 2)
- MOGAT3 (monoacylglycerol O-acyltransferase 3)
- MTTP (microsomal triglyceride transfer protein)
- P4HB (prolyl 4-hydroxylase subunit beta)
- PLB1 (phospholipase B1)
- PNLIP (pancreatic lipase)
- PNLIPRP1 (pancreatic lipase related protein 1)
- PNLIPRP2 (pancreatic lipase related protein 2 (gene/pseudogene))
- PNPLA3 (patatin like domain 3, 1-acylglycerol-3-phosphate O-acyltransferase)
- PNPLA4 (patatin like domain 4, phospholipase and triacylglycerol lipase)
- SLC27A1 (solute carrier family 27 member 1)

Link: http://www.hmdb.ca/metabolites/HMDB55913
